# Tissue resident memory CD4+ T cell, Skin

Organism: Homo sapiens
Source: CellMarker 2.0
Tissue: Skin
Condition: normal

Marker genes (3):
- CD69 (CD69 molecule): experiment (PMID 34813775)
- RUNX3 (RUNX family transcription factor 3): experiment (PMID 34813775)
- CXCR6 (C-X-C motif chemokine receptor 6): experiment (PMID 34813775)

Papers: Delayed antiretroviral therapy in HIV-infected individuals leads to irreversible depletion of skin- and mucosa-resident memory T cells. Immunity 2021 (PMID 34813775)
